# TFIID-class transcription factor complex binding

Organism: Canis lupus familiaris
Source: Gene Ontology annotations
Aspect: molecular function
Evidence codes: IEA electronic annotation

Binding to a general RNA polymerase II transcription factor belonging to the TFIID complex, one of the factors involved in formation of the preinitiation complex (PIC) by RNA polymerase II.

Genes annotated directly: enables, IEA (7):
AHR, ERCC4, FBL, NOP58, RUVBL1, RUVBL2, ZNHIT6

Identifier: GO:0001094
Synonyms: TFIID-class transcription factor binding
Parent terms: is a RNA polymerase II general transcription initiation factor binding
